# Acute Coronary Syndrome

Organism: Homo sapiens
Source: Harmonizome dataset DisGeNET Gene-Disease Associations
Set type: disease
Association: gene-disease associations curated from genetic association studies
Measurement: genetic association by data aggregation from genome-wide association and other genetic association studies

A disorder characterized by signs and symptoms related to acute ischemia of the myocardium secondary to coronary artery disease. The clinical presentation covers a spectrum of heart diseases from unstable angina to myocardial infarction. (Experimental Factor Ontology, EFO_0005672)

Genes (404):
SIRT1 LIPG KLK1 CD68 PLA2G1B EDN1 KCNE5 MMP2 KLF2 ABCB1 OXER1 CX3CR1 TFPI PER2 CHGA SLC33A1 GPX1 TPM4 IL18 TYR STAT3 VWF NFKB1 EPHX2 CD36
IL10 ADCY9 MRGPRX3 RUSF1 CP MT-CO2 JUP FHIT CYP2D6 SERPINC1 PADI4 IL1RN FBLN1 PLA2G7 IRF5 GLCCI1 NR3C1 MB TNFRSF11A SHBG IL27 UBL5 MRGPRX1 IL9 NPPA
MTHFR NPR1 TREML4 HGF EHMT1 LCN2 PI3 DNER CD80 NDUFC2 PCSK9 APLN CLEC1B ALDH2 PEAR1 TBC1D9 S100A8 GREM1 IL2RA GEM F10 NRDC PTH GAPDH PON1
TNFRSF11B CD70 CETP ITGA2B UGT2B7 TRA CPB2 IL6 MRGPRX4 APCS LPAR3 TBX21 APOO CYP3A7 ADRA2B CD40LG SMUG1 TGFB1 PAPPA REN SELP F2 GPT CYP1A1 ABCC11
GSTP1 ENHO DHX40 BDNF PECAM1 APOM CXCL12 P2RY12 DBP IL37 FOXD3 MTHFD1L HSPA1A CCR5 CIITA IFNA1 PTGER2 SERPINA5 FCRL3 SULT4A1 TNNT2 CYP3A4 CUBN ACSS2 ABCC8
CXCL5 ACTG1 CYP3A5 GLP1R VCL KIF6 HLA-DRB1 FOXP3 SELENBP1 SERPINE1 GOLGA6A AGTR1 ACE2 CD40 F7 THBD CKB GSN B2M VEGFA SERPINF1 PTGS1 CD34 TTR PTPRA
POU2F3 PLA2G15 F2R FAS AMACR TLR2 GLS FASN TNFRSF4 TERF2IP APOB HLA-A CYP2C19 ACSL6 MMRN1 HSPD1 ZNF746 CLEC16A ENO1 HPSE2 SRI CST3 SLC23A2 NR3C2 ANGPTL2
ANXA1 APOE RAB7B MPO TNFRSF9 GPRC6A LDLR TNF CTSB RPSA GAS6 MSR1 CELSR2 PPIG GCK PPARA RCBTB1 ARPC1A JAK2 CARM1 ACCS SCARB1 ARHGDIB NPR2 PTPN22
IL15 MAPK8 ACSL5 MIF SH2D1A PLA2G4A ISG20 VKORC1 GJA4 IL7R ARSA HRH2 GABRB1 TIMP1 SOD2 CCL2 FADS1 ANXA5 MMP8 PRG2 HDAC9 CD247 ATM PLB1 SREBF2
PTGS2 CAD IRS1 CXCL16 PLAT MMP3 IGFBP4 RETN FETUB NPPC FAP NPPB IGF1 FSTL1 APOA1 MYDGF P2RY1 APOC3 CD14 IL17A IL7 FGB FRMD5 PSMB1 CARD16
FABP3 LPA VASP TUBB1 PLA2G2A LEP PROZ TLR4 ADRB2 CYBA BGN ALB AVP FADS2 CAPZB PLA2G6 IL17D FAM114A1 CRTC3 MBL2 HSPA4 TNFSF4 EGR1 PPBP TRAF1
CYP4F3 ALOX5AP GPR151 LCAT SPP1 FLT1 HSPA8 IFNA13 STAT5A ITGB3 HMGB1 CCL21 AKT1 NLRC4 PCYT1A MMP9 CCN1 IL2 PPARG ACE STAT5B CD28 NLRP3 FZD4 BRCA1
CCL19 UGT2A1 HLA-B POR VPS51 TFG F2RL3 FABP4 CRP STARD7 DGCR8 ACADS FTO MT-CO1 FASLG S100A12 BCL2 GDF15 ABO ADIPOQ LGALS3BP NPR3 F3 HMOX1 MAZ
BSG TGM2 CBLIF ALOX5 HPSE PDIA3 CYP2B6 GNB3 BET1 ADAMTS7 F12 LRP2 MVP VIM S100A9 ADAM10 TOMM5 ADRB1 BTD DPP4 SERPINB2 VCAM1 OLR1 ICAM1 CCHCR1
ALCAM MRAS HAMP CASP1 SELPLG LGR6 HAVCR1 PLXNA2 TP53BP1 SELE CTSD IL1B SOCS1 AGT MMP1 UMOD LGALS3 CKM CLU TNNI1 VSIR KIR3DL1 MAPK14 CDH6 IL1A
ABCB6 TNNI3 WDTC1 EGFR UCP2 KDR CYP3A7-CYP3A51P PLG NOS3 MPRIP TMEM231 PTX3 TUBA1C ELOVL2 CARD18 LDHB ADAMTS4 GP6 FGF23 SELL ECHDC3 LRP1 TIMP2 CXCL8 ANGPT2
CYP2C9 DKK1 RIPK3 AKR1A1

Link: https://www.disgenet.org/browser/0/1/0/C0948089
